GO term: RNA polymerase III preinitiation complex assembly
Species: Dictyostelium discoideum
Database: Gene Ontology annotations
Description: The formation of a large multiprotein-DNA complex that self-assembles on a tRNA gene through the sequential recruitment of the general initiation factors that compose the preinitiation complex (PIC), (which includes BDP1, BRF1, TBP, TFIIIC in human). The PIC engages RNA polymerase III on its DNA template strand and sparks polymerization of the first few RNA nucleotides.
Identifier: GO:0070898
Synonyms: RNA polymerase III transcription PIC biosynthesis; RNA polymerase III transcription PIC formation; RNA polymerase III transcriptional preinitiation complex assembly; RNA polymerase III transcriptional preinitiation complex formation
Parent terms: is a transcription preinitiation complex assembly; part of transcription initiation at RNA polymerase III promoter
Aspect: biological process
Evidence codes: IBA biological aspect of ancestor

Genes annotated directly (3):
- bdp1 (myb domain-containing protein): involved in, IBA
- DDB_G0273231 (hypothetical protein): involved in, IBA
- DDB_G0273679 (hypothetical protein): involved in, IBA
